Gene set: CLUSTER OF ACTIN-BASED CELL PROJECTIONS
Species: Homo sapiens
Database: Enrichr library COMPARTMENTS Curated 2025
Set type: proteins located in a subcellular compartment
Resource: https://compartments.jensenlab.org/Search

Genes (106):
- ABCG2 (ATP binding cassette subfamily G member 2 (JR blood group))
- ACE2 (angiotensin converting enzyme 2)
- ADGRV1 (adhesion G protein-coupled receptor V1)
- ANKRD24 (ankyrin repeat domain 24)
- ANKS4B (ankyrin repeat and sterile alpha motif domain containing 4B)
- AQP8 (aquaporin 8)
- ATP6V0A4 (ATPase H+ transporting V0 subunit a4)
- B4GALT1 (beta-1,4-galactosyltransferase 1)
- CA4 (carbonic anhydrase 4)
- CD36 (CD36 molecule (CD36 blood group))
- CDC14A (cell division cycle 14A)
- CDH23 (cadherin related 23)
- CDHR2 (cadherin related family member 2)
- CDHR5 (cadherin related family member 5)
- CEACAM16 (CEA cell adhesion molecule 16, tectorial membrane component)
- CIB2 (calcium and integrin binding family member 2)
- CLIC1 (CLIC family member 1)
- CLRN2 (clarin 2)
- CUBN (cubilin)
- CYBRD1 (cytochrome b reductase 1)
- DCDC2 (doublecortin domain containing 2)
- DOCK4 (dedicator of cytokinesis 4)
- ENPEP (glutamyl aminopeptidase)
- EPS8 (EGFR pathway substrate 8, signaling adaptor)
- EPS8L2 (EPS8 signaling adaptor L2)
- ESPN (espin)
- ESPNL (espin like)
- EZR (ezrin)
- FCHSD2 (FCH and double SH3 domains 2)
- GNA12 (G protein subunit alpha 12)
- GNA13 (G protein subunit alpha 13)
- GRXCR1 (glutaredoxin and cysteine rich domain containing 1)
- GRXCR2 (glutaredoxin and cysteine rich domain containing 2)
- HOMER2 (homer scaffold protein 2)
- ITLN1 (intelectin 1)
- ITPR3 (inositol 1,4,5-trisphosphate receptor type 3)
- KNCN (kinocilin)
- KPTN (kaptin, actin binding protein)
- LIMA1 (LIM domain and actin binding 1)
- LOXHD1 (lipoxygenase homology PLAT domains 1)
- LRP2 (LDL receptor related protein 2)
- MINDY4 (MINDY lysine 48 deubiquitinase 4)
- MKKS (MKKS centrosomal shuttling protein)
- MMP12 (matrix metallopeptidase 12)
- MORN4 (MORN repeat containing 4)
- MYL6 (myosin light chain 6)
- MYO1A (myosin IA)
- MYO1B (myosin IB)
- MYO1D (myosin ID)
- MYO3A (myosin IIIA)
- MYO3B (myosin IIIB)
- MYO7A (myosin VIIA)
- MYO7B (myosin VIIB)
- NHERF4 (NHERF family PDZ scaffold protein 4)
- PCDH15 (protocadherin related 15)
- PDZD7 (PDZ domain containing 7)
- PDZK1 (PDZ domain containing 1)
- PEX19 (peroxisomal biogenesis factor 19)
- PIEZO1 (piezo type mechanosensitive ion channel component 1 (Er blood group))
- PIEZO2 (piezo type mechanosensitive ion channel component 2)
- PLB1 (phospholipase B1)
- PLS1 (plastin 1)
- PMEL (premelanosome protein)
- PTPRQ (protein tyrosine phosphatase receptor type Q)
- RALGDS (ral guanine nucleotide dissociation stimulator)
- RDX (radixin)
- RHOC (ras homolog family member C)
- RIPOR2 (RHO family interacting cell polarization regulator 2)
- SCART1 (scavenger receptor family member expressed on T cells 1)
- SHANK2 (SH3 and multiple ankyrin repeat domains 2)
- SLC11A2 (solute carrier family 11 member 2)
- SLC17A3 (solute carrier family 17 member 3)
- SLC17A4 (solute carrier family 17 member 4)
- SLC20A2 (solute carrier family 20 member 2)
- SLC22A12 (solute carrier family 22 member 12)
- SLC22A5 (solute carrier family 22 member 5)
- SLC26A4 (solute carrier family 26 member 4)
- SLC26A6 (solute carrier family 26 member 6)
- SLC28A1 (solute carrier family 28 member 1)
- SLC28A2 (solute carrier family 28 member 2)
- SLC28A3 (solute carrier family 28 member 3)
- SLC2A2 (solute carrier family 2 member 2)
- SLC34A1 (solute carrier family 34 member 1)
- SLC34A2 (solute carrier family 34 member 2)
- SLC34A3 (solute carrier family 34 member 3)
- SLC3A1 (solute carrier family 3 member 1)
- SLC5A1 (solute carrier family 5 member 1)
- SLC6A19 (solute carrier family 6 member 19)
- SLC75A1 (solute carrier family 75 member 1)
- SLC7A9 (solute carrier family 7 member 9)
- SLC9A3 (solute carrier family 9 member A3)
- SOAT2 (sterol O-acyltransferase 2)
- STRC (stereocilin)
- STX4 (syntaxin 4)
- TMC1 (transmembrane channel like 1)
- TMC2 (transmembrane channel like 2)
- TMPRSS15 (transmembrane serine protease 15)
- TPRN (taperin)
- TSPEAR (thrombospondin type laminin G domain and EAR repeats)
- TWF2 (twinfilin actin binding protein 2)
- USH1C (USH1 protein network component harmonin)
- USH2A (usherin)
- VCL (vinculin)
- VEZT (vezatin, adherens junctions transmembrane protein)
- VIL1 (villin 1)
- WHRN (whirlin)
